mitotic actomyosin contractile ring, intermediate layer
Aspergillus nidulans FGSC A4, Gene Ontology annotations

The region of the mitotic actomyosin ring in between the proximal layer and the actin filament layer. This region contains the accessory protein network, some actin filaments and connections between the proximal layer and the actin filament layer.

Identifier: GO:0120105
Synonyms: actomyosin contractile ring, intermediate layer
Parent terms: is a cellular anatomical structure; part of mitotic actomyosin contractile ring
Aspect: cellular component
Evidence codes: IBA biological aspect of ancestor; IEA electronic annotation

Genes annotated directly (4):
- acnA: is active in, IEA
- ANIA_03815 (protein spaA): is active in, IBA
- ANIA_08751 (serine/threonine-protein kinase sidB): is active in, IEA
- cdcA (phosphoprotein phosphatase CDC14): is active in, IEA
